Organism: Mus musculus
Source: miEAA, miRPathDB GO Biological process mature

microRNAs (5):
mmu-miR-151-3p, mmu-miR-1a-3p, mmu-miR-206-3p, mmu-miR-378b, mmu-miR-463-3p

microRNA set: insulin receptor signaling pathway
